Organism: Homo sapiens
Source: Probes & Drugs

Targets (51):
- COXFA4 (cytochrome c oxidase associated subunit FA4): cellular pActivity 4.69
- COXFA4L2 (cytochrome c oxidase hypoxia associated subunit FA4L2): cellular pActivity 4.69
- MT-ND1 (mitochondrially encoded NADH dehydrogenase 1): cellular pActivity 4.69
- MT-ND2 (mitochondrially encoded NADH dehydrogenase 2): cellular pActivity 4.69
- MT-ND3 (mitochondrially encoded NADH dehydrogenase 3): cellular pActivity 4.69
- MT-ND4 (mitochondrially encoded NADH dehydrogenase 4): cellular pActivity 4.69
- MT-ND4L (mitochondrially encoded NADH 4L dehydrogenase): cellular pActivity 4.69
- MT-ND5 (mitochondrially encoded NADH dehydrogenase 5): cellular pActivity 4.69
- MT-ND6 (mitochondrially encoded NADH dehydrogenase 6): cellular pActivity 4.69
- NDUFA1 (NADH:ubiquinone oxidoreductase subunit A1): cellular pActivity 4.69
- NDUFA10 (NADH:ubiquinone oxidoreductase subunit A10): cellular pActivity 4.69
- NDUFA11 (NADH:ubiquinone oxidoreductase subunit A11): cellular pActivity 4.69
- NDUFA12 (NADH:ubiquinone oxidoreductase subunit A12): cellular pActivity 4.69
- NDUFA13 (NADH:ubiquinone oxidoreductase subunit A13): cellular pActivity 4.69
- NDUFA2 (NADH:ubiquinone oxidoreductase subunit A2): cellular pActivity 4.69
- NDUFA3 (NADH:ubiquinone oxidoreductase subunit A3): cellular pActivity 4.69
- NDUFA5 (NADH:ubiquinone oxidoreductase subunit A5): cellular pActivity 4.69
- NDUFA6 (NADH:ubiquinone oxidoreductase subunit A6): cellular pActivity 4.69
- NDUFA7 (NADH:ubiquinone oxidoreductase subunit A7): cellular pActivity 4.69
- NDUFA8 (NADH:ubiquinone oxidoreductase subunit A8): cellular pActivity 4.69
- NDUFA9 (NADH:ubiquinone oxidoreductase subunit A9): cellular pActivity 4.69
- NDUFAB1 (NADH:ubiquinone oxidoreductase subunit AB1): cellular pActivity 4.69
- NDUFAF1 (NADH:ubiquinone oxidoreductase complex assembly factor 1): cellular pActivity 4.69
- NDUFAF2 (NADH:ubiquinone oxidoreductase complex assembly factor 2): cellular pActivity 4.69
- NDUFAF3 (NADH:ubiquinone oxidoreductase complex assembly factor 3): cellular pActivity 4.69
- NDUFAF4 (NADH:ubiquinone oxidoreductase complex assembly factor 4): cellular pActivity 4.69
- NDUFB1 (NADH:ubiquinone oxidoreductase subunit B1): cellular pActivity 4.69
- NDUFB10 (NADH:ubiquinone oxidoreductase subunit B10): cellular pActivity 4.69
- NDUFB11 (NADH:ubiquinone oxidoreductase subunit B11): cellular pActivity 4.69
- NDUFB2 (NADH:ubiquinone oxidoreductase subunit B2): cellular pActivity 4.69
- NDUFB3 (NADH:ubiquinone oxidoreductase subunit B3): cellular pActivity 4.69
- NDUFB4 (NADH:ubiquinone oxidoreductase subunit B4): cellular pActivity 4.69
- NDUFB5 (NADH:ubiquinone oxidoreductase subunit B5): cellular pActivity 4.69
- NDUFB6 (NADH:ubiquinone oxidoreductase subunit B6): cellular pActivity 4.69
- NDUFB7 (NADH:ubiquinone oxidoreductase subunit B7): cellular pActivity 4.69
- NDUFB8 (NADH:ubiquinone oxidoreductase subunit B8): cellular pActivity 4.69
- NDUFB9 (NADH:ubiquinone oxidoreductase subunit B9): cellular pActivity 4.69
- NDUFC1 (NADH:ubiquinone oxidoreductase subunit C1): cellular pActivity 4.69
- NDUFC2 (NADH:ubiquinone oxidoreductase subunit C2): cellular pActivity 4.69
- NDUFS1 (NADH:ubiquinone oxidoreductase core subunit S1): cellular pActivity 4.69
- NDUFS2 (NADH:ubiquinone oxidoreductase core subunit S2): cellular pActivity 4.69
- NDUFS3 (NADH:ubiquinone oxidoreductase core subunit S3): cellular pActivity 4.69
- NDUFS4 (NADH:ubiquinone oxidoreductase subunit S4): cellular pActivity 4.69
- NDUFS5 (NADH:ubiquinone oxidoreductase subunit S5): cellular pActivity 4.69
- NDUFS6 (NADH:ubiquinone oxidoreductase subunit S6): cellular pActivity 4.69
- NDUFS7 (NADH:ubiquinone oxidoreductase core subunit S7): cellular pActivity 4.69
- NDUFS8 (NADH:ubiquinone oxidoreductase core subunit S8): cellular pActivity 4.69
- NDUFV1 (NADH:ubiquinone oxidoreductase core subunit V1): cellular pActivity 4.69
- NDUFV2 (NADH:ubiquinone oxidoreductase core subunit V2): cellular pActivity 4.69
- NDUFV3 (NADH:ubiquinone oxidoreductase subunit V3): cellular pActivity 4.69
- PPARG (peroxisome proliferator activated receptor gamma): biochemical pActivity 4.86; cellular pActivity 4.59

Compound: PD125384
